Restricted large joint movement
Homo sapiens, Human Phenotype Ontology gene annotations

Identifier: HP:0005193
Parent terms: is a Limitation of joint mobility

Genes with this phenotype in their diseases (2):
- RBMX (RNA binding motif protein X-linked): intellectual developmental disorder, X-linked, syndromic, Gustavson type (OMIM:309555)
- COL2A1 (collagen type II alpha 1 chain): Spondyloepimetaphyseal dysplasia congenita, Strudwick type (ORPHA:93346, occasional)
